Organism: Homo sapiens
Source: Enrichr library DepMap WG CRISPR Screens Broad CellLines 2019
Set type: genes whose CRISPR knockout reduces the fitness of a cancer cell line
Resource: https://depmap.org/

Genes (449):
KPNA2, KIF18B, DHX29, NSUN4, DNMT1, NDUFC2, BEND3, CTC1, GNPNAT1, IRF2, FDX2, GET4, ATP6V0D1, CHP1, H2BC21, SREBF1, MRPL51, VPS54, ALG8, DPPA5, IKBKB, MALSU1, MTG1, RPUSD3, CMIP,
PRAMEF5, TOX4, CIAO2A, SLC25A22, POLE3, EP300, NDUFV2, TPM4, MRPL1, MRPL37, LIFR, SNRPA, GART, PDSS2, STT3A, RAB10, KIF2C, MEX3A, FSAF1, GCLM, ALAD, SMCR8, PRAMEF17, MRPL23, UBE2Q1,
TRIT1, MAEA, VPS39, AHCYL1, SYVN1, GTF2IRD2, OR2A1, CCDC144NL, SMARCC1, ARID3B, PEX11B, SRD5A3, TAF4, SLC3A2, MBNL1, PTAR1, BRMS1, ATP1B3, KDM5A, CCL5, PIK3CA, ELP4, IKZF1, SPTSSA, KRT17,
TMEM41B, KMT2D, PRPF39, DDI2, SYNPO2L, RELA, PAXIP1, IKZF3, UQCC2, WDR48, JAK1, MINDY1, RMND5A, MORF4L1, COQ5, ELOA, NSMCE4A, NMNAT1, GANAB, EMC6, TFAP4, CDK12, KIF22, MPV17L2, IQCC,
IGF2BP3, TENT4B, MYB, ELOVL1, XTBD1, COXFA4, HEATR3, TAF6L, KCTD10, MAF, VAPA, CCDC144A, ZFAT, TWF1, MRPS30, TRMT10C, FOXS1, DPM1, COA3, MED24, COX20, SCNM1, MRM2, BRIP1, UGP2,
HCRTR1, FLI1, BLTP2, PTDSS1, CDC50A, GALE, H2BC18, PDE12, GPR179, ARF1, VKORC1L1, SP3, AGPAT1, NFKB2, CIART, SYT15, CACNA1G, UGDH, B4GALT3, SMARCD1, STAT3, CPAMD8, ARHGAP23, ALX3, GTSE1,
NIPBL, SLC5A3, CIT, FETUB, OR4N2, LRPAP1, CUL7, PAICS, MT2A, UCHL5, DPF2, UPF3A, NDUFAF7, PFAS, PAGR1, ADSS2, OPA1, MIEF2, C19orf25, IGSF3, CCND2, RBM15, CARM1, DTX2, CLPX,
ATIC, PMM2, RNF31, FURIN, H1-4, TYW1B, DDX39B, PRDM1, MAPRE1, H4C15, CLCC1, TRAF6, ZNF728, DYRK1A, PPIAL4D, RUNX1, API5, FANCF, TSC22D2, SPRR2G, RPL13A, GADD45GIP1, MAPK14, MON2, PARN,
NDUFS3, TYMS, HAX1, AK4, GCSH, ME2, CREBBP, MEF2C, POU2AF1, GATC, COQ6, PITRM1, ATXN7L3, ITPK1, STN1, TMEM97, UXS1, SNRPB2, PGPEP1, SAP130, MRPL22, TFPT, FPGS, IRF4, UBE3D,
PGP, SLC38A2, MED31, HS6ST1, CLUH, GUCA2A, ZNF506, TADA1, DET1, TLCD1, DDX39A, LARP1, RPRD2, SLC30A9, BTAF1, NUP42, NDUFC1, PLGLB2, OXSM, TARBP2, PRUNE1, TADA2B, ASCL5, MPDU1, SCYL1,
HIF1AN, CD2BP2, CLPP, DPM3, ZNF335, LRP8, LIN54, UBE2G2, PPCDC, SMAD7, FKBP6, NR2F2, PI4KB, EAPP, FIS1, MTA2, BRD2, RER1, OGFR, SUPT20H, CDCA3, DNAJA1, MEN1, CNOT11, RNF139,
ARL5C, MRPS28, RMI2, IPO5, DNAJB11, RRAGA, TAF12, MRPL24, COX10, ACTR5, TRNP1, MED15, MTHFD1, SP1, GPHRA, UBE2G1, RNASEH2A, ARID1A, FADD, YTHDF2, MED23, PHF23, HLA-A, TSC2, KMT2A,
POLG, DLD, STK11, EXT2, PDXK, LIAS, SCAF4, CHTF18, KEAP1, ATP5MC1, IRS2, TIPARP, REXO2, MEAF6, VPS16, BRPF1, UAP1, TRIM28, CS, SLC20A1, SLC39A9, SLC35G6, FDX1, KRTAP19-3, ABCB10,
FBXW11, TAF5L, KCNK4, ATP2C1, OGDH, ARID3A, PHF13, NPIPB6, ACAD9, GATAD1, NUP37, CARS2, TRNAU1AP, BAZ1B, HNRNPUL2, ARMH3, OR3A3, CAD, DMKN, AAAS, ARHGEF7, NT5M, ALG12, VTN, FTH1,
ACD, HNRNPA0, POU2F1, EFR3A, COX11, STT3B, RPUSD4, PRDX6, PEDS1, SMG8, PHIP, DUSP22, KRT31, AIFM2, IDH3A, HNRNPCL1, NDUFAF1, CERS2, TAF13, MED25, TRPV2, ADNP, LAMTOR1, EED, UMPS,
MARCHF5, COA6, COA5, TMEM44, KRTAP5-9, ATP5PO, NDUFA10, KDSR, PGM3, PRKAR1A, AIF1, ARHGAP11B, EML2-AS1, CPD, HJV, UROS, RFK, SEC23B, CHKA, OST4, GOLGA8R, LRRC75A, NAMPT, TVP23C, KLHDC8A,
SCO1, CHUK, CCDC43, TNFRSF13B, HMBS, SIVA1, NDUFA3, GOLGA6L10, NDUFAF4, BPTF, PAPSS1, COX18, SURF4, KRAS, DCPS, SLX1A, GPI, TIGD1, TMEM208, SLC2A1, NDUFS8, ZFR, SLC35B2, OR1E2, PDCD6IP,
WRAP53, RTN4IP1, RPIA, ZC3H10, IL6ST, CBFB, SLC25A1, IPPK, FRG2C, ARID2, TUBD1, SMARCD2, FAAP100, COX19, ACLY, CNPY2, AP1G2, NDUFB7, SUB1, NGLY1, CCNC, CTDNEP1, RANBP1, COX6A1

Set: KMS-26
